GO term: tetrapyrrole binding
Species: Arabidopsis thaliana
Database: Gene Ontology annotations
Description: Binding to a tetrapyrrole, a compound containing four pyrrole nuclei variously substituted and linked to each other through carbons at the alpha position.
Identifier: GO:0046906
Parent terms: is a binding
Child terms with annotated genes: chlorophyll binding (11); heme binding (377)
Aspect: molecular function
Further genes annotated only to more specific terms: 388
Evidence codes: IBA biological aspect of ancestor; IDA direct assay

Genes annotated directly (2):
- PP5.2 (protein phosphatase 5.2): enables, IDA PMID:23555952
- GUN4 (protein GENOMES UNCOUPLED 4): enables, IDA PMID:12574634; IBA
